Organism: Macaca mulatta
Source: Gene Ontology annotations
Aspect: cellular component
Evidence codes: IBA biological aspect of ancestor; IEA electronic annotation

Genes annotated directly (5):
- A0A1D5QMZ3: part of, IEA
- CD3D (CD3 delta subunit of T-cell receptor complex): part of, IBA; IEA
- CD3E (CD3 epsilon subunit of T-cell receptor complex): part of, IBA; IEA
- CD3G (CD3 gamma subunit of T-cell receptor complex): part of, IBA; IEA
- PTPN6 (protein tyrosine phosphatase non-receptor type 6): part of, IEA

Genes annotated directly: part of, IBA (4):
- A0A5F8A9L9
- A0A5F7ZXT0
- CD247 (CD247 molecule)
- A0A5F8A7T3

GO term: alpha-beta T cell receptor complex
A T cell receptor complex in which the TCR heterodimer comprises alpha and beta chains, associated with the CD3 complex; recognizes a complex consisting of an antigen-derived peptide bound to a class I or class II MHC protein.
Identifier: GO:0042105
Synonyms: alpha-beta T lymphocyte receptor complex; alpha-beta T-cell receptor complex; alpha-beta T-lymphocyte receptor complex; alpha-beta TCR complex
Parent terms: is a T cell receptor complex
